trans-synaptic signaling by endocannabinoid, modulating synaptic transmission
Sus scrofa, Gene Ontology annotations

Cell-cell signaling between presynapse and postsynapse, via the release and reception of endocannabinoid ligands, that modulates the synaptic transmission properties of the synapse.

Identifier: GO:0099553
Parent terms: is a trans-synaptic signaling by endocannabinoid; is a trans-synaptic signaling by lipid, modulating synaptic transmission
Aspect: biological process
Evidence codes: IEA electronic annotation

Genes annotated directly (2):
- CNR2 (cannabinoid receptor 2): involved in, IEA
- F2R (coagulation factor II thrombin receptor): involved in, IEA
